Kinase: CDK20 (cyclin dependent kinase 20)
Species: Homo sapiens
Database: KEA3, HIPPIE library
Content: binding partners from HIPPIE

Interacting proteins (48):
PSMD1, PANK4, MAK, HEXIM1, SLC9A6, HDAC1, POLR2B, EEF2, STUB1, TRIM2, SMC1A, TRAFD1, LARP7, NME2, ACMSD, RAF1, SUMO2, RFX3, KEAP1, PPP5C, NTPCR, CDK12, FOXJ1, GTF2IRD2, KLK3,
PSMB5, PSMC6, MAGED2, CDK7, AHSA1, PSMB2, ATP1A1, XYLT2, CILK1, CDK2, CDC42EP1, SSR4, NOP58, CDK5, RBBP4, ZNF146, FANCD2, LBR, HAX1, CDK20, RHOT1, CCNH, FKBP8
